Disease: Late-Infantile Neuronal Ceroid Lipfuscinosis
Species: Homo sapiens
Database: DisGeNET, curated associations
UMLS: C0022340
Class: Disease or Syndrome

Associated genes (4):
- TPP1 (tripeptidyl peptidase 1): score 0.80; CTD, GENOMICS_ENGLAND; 2 papers
- CLN6 (CLN6 transmembrane ER protein): score 0.59; CTD; 1 papers
- CLN3 (CLN3 lysosomal/endosomal transmembrane protein, battenin): score 0.54; CTD; 0 papers
- ATP13A2 (ATPase cation transporting 13A2): score 0.30; CTD; 2 papers
